Set: TG(22:1(13Z)/18:3(6Z,9Z,12Z)/20:4(8Z,11Z,14Z,17Z))
Species: Homo sapiens
Database: Harmonizome dataset HMDB Metabolites of Enzymes
Link: http://www.hmdb.ca/metabolites/HMDB51692
Set type: metabolite
Association: protein-metabolite associations by manual literature curation
Measurement: association by literature curation

Genes (34):
APOA1, APOA4, APOA5, APOB, APOC3, APOE, CD36, CEL, CES1, CETP, CPT1A, CPT1B, CPT2, DGAT1, DGAT2, LIPA, LIPC, LIPE, LIPF, LIPG, LPL, MGLL, MOGAT1, MOGAT2, MOGAT3,
MTTP, P4HB, PLB1, PNLIP, PNLIPRP1, PNLIPRP2, PNPLA3, PNPLA4, SLC27A1
